Set: OGFR
Species: Homo sapiens
Database: Harmonizome dataset Pathway Commons Protein-Protein Interactions
Description: opioid growth factor receptor. The protein encoded by this gene is a receptor for opioid growth factor (OGF), also known as [Met(5)]-enkephalin. OGF is a negative regulator of cell proliferation and tissue organization in a variety of processes. The encoded unbound receptor for OGF has been localized to the outer nuclear envelope, where it binds OGF and is translocated into the nucleus. The coding sequence of this gene contains a polymorphic region of 60 nt tandem imperfect repeat units. Several transcripts containing between zero and eight repeat units have been reported. [provided by RefSeq, Jul 2008] (NCBI Entrez Gene Database, 11054)
Link: http://www.ncbi.nlm.nih.gov/gene/11054
Set type: interacting protein
Association: protein-protein associations from low-throughput or high-throughput protein-protein interaction data
Measurement: association by data aggregation

Genes (18):
- CDC37 (cell division cycle 37, HSP90 cochaperone)
- CDK1 (cyclin dependent kinase 1)
- FKBP5 (FKBP prolyl isomerase 5)
- GSTK1 (glutathione S-transferase kappa 1)
- HNF4A (hepatocyte nuclear factor 4 alpha)
- LAGE3 (L antigen family member 3)
- MAGED2 (MAGE family member D2)
- ONECUT1 (one cut homeobox 1)
- RNF2 (ring finger protein 2)
- SHTN1 (shootin 1)
- SRRM1 (serine and arginine repetitive matrix 1)
- SUMO2 (small ubiquitin like modifier 2)
- TERF1 (telomeric repeat binding factor 1)
- TERF2IP (TERF2 interacting protein)
- TRAP1 (TNF receptor associated protein 1)
- TRMT6 (tRNA methyltransferase 6 non-catalytic subunit)
- UBC (ubiquitin C)
- USP7 (ubiquitin specific peptidase 7)
